Abhd17b
Mus musculus, miEAA, miRTarBase mature

microRNAs (4):
mmu-miR-26a-5p, mmu-miR-340-5p, mmu-miR-451a, mmu-miR-7b-5p
